# POU domain binding

Organism: Macaca mulatta
Source: Gene Ontology annotations
Aspect: molecular function
Evidence codes: IEA electronic annotation

Binding to a POU domain of a protein. The POU domain is a bipartite DNA binding domain composed of two subunits separated by a non-conserved region of 15-55 amino acids; it is found in several eukaryotic transcription factors.

Genes annotated directly: enables, IEA (5):
AR, NXPE3, POU2AF1, POU2AF2, POU2AF3

Identifier: GO:0070974
Parent terms: is a protein domain specific binding
